# positive regulation of vascular endothelial growth factor receptor signaling pathway

Organism: Rattus norvegicus
Source: Gene Ontology annotations
Aspect: biological process
Evidence codes: IEA electronic annotation; ISO sequence orthology; ISS sequence or structural similarity

Any process that activates or increases the frequency, rate or extent of vascular endothelial growth factor receptor signaling pathway activity.

Genes annotated directly (4):
- Grb10 (growth factor receptor bound protein 10): involved in, ISS; ISO
- Mt3 (metallothionein 3): involved in, ISS; IEA; ISO
- Prkcb (protein kinase C, beta): involved in, ISS; ISO
- Prkd2 (protein kinase D2): involved in, ISS; IEA; ISO

Genes annotated directly: acts upstream of or within, ISO (4):
Fgf10, Fgf18, Fgf9, Hif1a

Genes annotated directly: involved in, ISO (6):
- Vegfb (vascular endothelial growth factor B)
- Mir10a (microRNA 10a)
- Mir296 (microRNA 296)
- Mir10b (microRNA 10b)
- Mir1224 (microRNA 1224)
- Robo1 (roundabout guidance receptor 1)

Identifier: GO:0030949
Synonyms: positive regulation of vascular endothelial growth factor receptor signalling pathway; positive regulation of VEGF receptor signaling pathway; positive regulation of VEGF receptor signalling pathway; up regulation of vascular endothelial growth factor receptor signaling pathway; up-regulation of vascular endothelial growth factor receptor signaling pathway; upregulation of vascular endothelial growth factor receptor signaling pathway
Parent terms: is a positive regulation of signal transduction; is a regulation of vascular endothelial growth factor receptor signaling pathway
Regulates: positively regulates vascular endothelial growth factor receptor signaling pathway
